Compounds and their targets, Probes & Drugs
Organism: Homo sapiens

PD224522: PSMB8 (covalent; biochemical pActivity 4.8)
PD224542: PSMB8 (covalent; biochemical pActivity 4.82)
PD224532: PSMB8 (covalent; biochemical pActivity 4.89)
PD224530: PSMB8 (covalent; biochemical pActivity 4.96)
PD224557: PSMB8 (covalent; biochemical pActivity 5.0); PSMB5 (biochemical pActivity 4.03)
PD224525: PSMB8 (covalent; biochemical pActivity 5.01)
PD224533: PSMB8 (covalent; biochemical pActivity 5.05); PRKAA2 (cellular pActivity 4.12)
PD224529: PSMB8 (covalent; biochemical pActivity 5.14)
PD224527: PSMB8 (covalent; biochemical pActivity 5.38)
PD224518: PSMB8 (covalent; biochemical pActivity 5.39)
PD224534: PSMB8 (covalent; biochemical pActivity 5.52)
PD224528: PSMB8 (covalent; biochemical pActivity 5.74)
HT1042: PSMB8 (inhibitor; biochemical pActivity 6.38)
PD194566: PSMB8 (inhibitor; covalent); PRE2 (inhibitor; covalent)
PD195175: PSMB8 (inhibitor; covalent); PSMB9 (inhibitor; covalent)
PD010589: PSMB9 (biochemical pActivity 4.83); PSMB5 (biochemical pActivity 4.88); PSMB8 (biochemical pActivity 6.75)
PR-924: PSMB9 (cellular pActivity 5.66); PSMB5 (cellular pActivity 5.78); PSMB8 (cellular pActivity 7.5)
CHEMBL3319604: PSMB9 (cellular pActivity 6.96)
Cjoc42: PSMD10 (biochemical pActivity 6.26)
PD230523: PSMD14 (biochemical pActivity 4.13); MMP2 (biochemical pActivity 5.35)
ML145 Analog: PSMD14 (biochemical pActivity 4.58); F2 (biochemical pActivity 4.45)
PD226384: PSMD14 (biochemical pActivity 4.58); MMP2 (biochemical pActivity 5.37)
ML357 Analog: PSMD14 (cellular pActivity 5.96)
PD195443: PSUG (substrate; covalent)
PLATELET ACTIVATING FACTOR: PTAFR (agonist; biochemical pActivity 5.0); ARRB1 (biochemical pActivity 9.26)
PD048903: PTAFR (agonist; biochemical pActivity 5.8)
PD046850: PTAFR (agonist; biochemical pActivity 7.7)
DACOPAFANT: PTAFR (antagonist)
FOROPAFANT: PTAFR (antagonist; biochemical pActivity 10.3)
ginkgolide C: PTAFR (antagonist; biochemical pActivity 4.9)
ginkgolide J: PTAFR (antagonist; biochemical pActivity 5.0)
PD047321: PTAFR (antagonist; biochemical pActivity 5.1)
PD047981: PTAFR (antagonist; biochemical pActivity 5.1)
PD052134: PTAFR (antagonist; biochemical pActivity 5.4)
RUPATADINE: PTAFR (antagonist; biochemical pActivity 5.43; drug target); HRH1 (antagonist; biochemical pActivity 8.41; cellular pActivity 8.4)
PD047332: PTAFR (antagonist; biochemical pActivity 5.6)
ginkgolide A: PTAFR (antagonist; biochemical pActivity 5.8)
PD049937: PTAFR (antagonist; biochemical pActivity 5.8)
PD051198: PTAFR (antagonist; biochemical pActivity 5.8)
PD051357: PTAFR (antagonist; biochemical pActivity 6.0)
